# PMC3071831 F7

Organism: Homo sapiens
Source: Enrichr library PFOCR Pathways 2023
Set type: genes read from a pathway figure of a published paper
Resource: https://pfocr.wikipathways.org/

Genes (9):
TSC2, RICTOR, TSC1, IGF1R, RHEB, IGF1, PTEN, FLI1, MTOR

Study: PMC3071831
